Crocidura shantungensis: curated Gene Ontology annotations
Source: UniProt-GOA
Evidence codes: ISS sequence or structural similarity

mitochondrial inner membrane (cellular component, GO:0005743)
- MT-CYB (Cytochrome b): located in, ISS
